Organism: Caenorhabditis elegans
Source: Gene Ontology annotations
Aspect: cellular component
Evidence codes: IBA biological aspect of ancestor; IDA direct assay; IEA electronic annotation

Genes annotated directly (9):
- cct-5: part of, IDA PMID:9434769; IBA; IEA
- cct-7: part of, IBA; IEA
- cct-2: part of, IEA; IBA
- cct-3: part of, IBA; IEA
- hsp-70 (Heat shock protein 70): part of, IDA PMID:9434769
- cct-8: part of, IBA
- cct-6: part of, IBA
- cct-4: part of, IBA
- cct-1: part of, IDA PMID:9434769; IBA

GO term: chaperonin-containing T-complex
A multisubunit ring-shaped complex that mediates protein folding in the cytosol without a cofactor.
Identifier: GO:0005832
Synonyms: CCT particle; TriC
Parent terms: is a protein folding chaperone complex; part of cytosol
